Compounds and their targets, DGIdb
Organism: Homo sapiens
Each line gives the genes, then the name.

SLC6A9 (TTD) -> Organon-3
SLC6A9 (TTD) -> MK-2637
SLC6A9 (TTD) -> PMID29338548-Compound-13
SLC6A9 (TTD) -> PMID29338548-Compound-15
SLC6A9 (TTD) -> PMID29338548-Compound-20
SLC6A9 (TTD) -> PMID29338548-Compound-22
SLC6A9 (TTD) -> PMID29338548-Compound-23
SLC6A9 (TTD) -> PMID29338548-Compound-24
SLC6A9 (TTD) -> PMID29338548-Compound-27
SLC6A9 (TTD) -> PMID29338548-Compound-28
SLC6A9 (TTD) -> PMID29338548-Compound-33
SLC6A9 (TTD) -> PMID29338548-Compound-40
SLC6A9 (TTD) -> PMID29338548-Compound-44
SLC6A9 (TTD) -> PMID29338548-Compound-48
SLC6A9 (TTD) -> PMID29338548-Compound-49
SLC6A9 (TTD) -> SSR-504734
SLC6A9 (TTD) -> ORGANON
SLC6A9 (TTD) -> Org-24461
SLC6A9 (TTD) -> AMG 747
SLC6A9 (TTD) -> R1678
SLC6A9 (TTD) -> PMID29338548-Compound-19
SLC6A9 (TTD) -> PMID29338548-Compound-21
SLC6A9 (TTD) -> PMID29338548-Compound-30
SLC6A9 (TTD) -> PMID29338548-Compound-34
SLC6A9 (TTD) -> PMID29338548-Compound-38
SLC6A9 (TTD) -> PMID29338548-Compound-39
SLC6A9 (TTD) -> PMID29338548-Compound-41
SLC6A9 (TTD) -> PMID29338548-Compound-45
SLC6A9 (TTD) -> Organon-2
SLC6A9 (inhibitor; ChEMBL, GuideToPharmacology, TTD) -> PF-03463275
SLC6A9 (inhibitor; ChEMBL, TTD) -> ORG-25935
SLC6A9 (inhibitor; GuideToPharmacology) -> ORG 24598
SLC6A9 (inhibitor; GuideToPharmacology) -> GLYT1 INHIBITOR 51B
SLC6A9 (inhibitor; GuideToPharmacology) -> [3H]N-METHYL-SSR504734
SLC6A9 (inhibitor; GuideToPharmacology) -> GLYT1 INHIBITOR 27A
SLC6A9 (inhibitor; GuideToPharmacology) -> GSK931145
SLC6A9 (inhibitor; GuideToPharmacology) -> ICLEPERTIN
SLC6A9 (inhibitor; GuideToPharmacology) -> LY2365109
SLC6A9 (inhibitor; GuideToPharmacology, TTD) -> SSR-103800
SLC7A5 (inhibitor; GuideToPharmacology) -> KYT-0353
